Transcription factor: CPEB1 (cytoplasmic polyadenylation element binding protein 1)
Organism: Homo sapiens
Source: ChEA3, GTEx co-expression library
Content: the 300 genes whose expression follows the factor's most closely across GTEx samples

Co-expressed genes (300):
CPEB1-AS1, DZIP3, SLC4A8, MPP2, ULK2, NACAD, JAKMIP3, AZIN2, EPB41L3, STMN1, DCTN1, ARHGAP33, DNAJC18, FAM222A, CLCN6, CCDC181, PODXL2, SEC61A2, PACS2, KIF3A, FAM169A, PAXBP1-AS1, AGPAT4, IGSF11, TNKS,
BSCL2, ZFR2, PCDHA1, MAP6, PNMA1, ZFHX2, EVI5L, MTCL3, KCTD7, RUFY3, ABCB9, SLC7A14, ATAT1, TMC7, IQCE, GNL1, CCDC88A, GET1, SVIP, CLASP2, CSRNP2, SCNN1D, AMZ2P1, TCEAL5, DSCAML1,
AP2B1, MTMR7, ATP8A2, ZNF536, APLP1, OTUD7A, CALM2, MAGEH1, TDRKH, SH3GL3, HLTF, TCEAL6, RNFT2, PEX5L, CEP97, ANKRD13B, USP11, LANCL1, DPYSL5, AP3M2, ATG13, LRRC63, ABCA2, CHD5, CBX1,
PAFAH1B1, MAPK8IP1, GNAZ, L3MBTL1, TUBA1A, FAM133A, CLDN11, CFAP36, DNAJC6, NAALAD2, LMLN, UNC79, CNTNAP4, KIFAP3, MORF4L1, TMEM151A, ZCCHC17, NKAIN2, SH3TC2, LLGL1, ZNF667-AS1, GRIK5, FAM135B, ZFP28, TRIM37,
TCEAL7, SRSF12, PNMA8A, MVB12B, CASC2, DNAJC27, RND2, C10orf90, MRFAP1, TCEA2, SLF2, IFT172, LINC02473, DDX25, ICA1L, DNAJB2, ZFP90, SENP2, TERF2IP, TTLL1, APBB1, ZNF667, FAM228B, GDAP1, JAKMIP2,
KIAA0408, APPBP2, GPR173, CNTN2, SRPK2, ST18, HSPA2, CDKL2, TBCB, ADO, BRF1, AHI1, SANBR, SEZ6L2, NOL4, CEP126, TCFL5, ILDR2, KCTD13, TSPYL5, RNF220, MARCKSL1, ARHGAP39, ZNF610, NKX2-2,
IFT38, RBM11, EXTL3-AS1, SYT14, WDR48, ZSCAN1, MBP, OR2L13, CDK20, SLAIN1, PLP1, FAM161B, NALCN, TLCD3B, CCP110, CKAP5, STPG1, C12orf76, PAFAH1B2, FEZ1, CACNA1B, FAHD2CP, POMT1, TTBK2, WDR17,
ASIC3, GPR61, FBXO15, KIF6, SCG5, COL11A2, GDI1, STMN4, NYAP1, MAP7, DDX24, HDGFL3, DZIP1, FRS3, MIR9-3HG, SEC14L5, SLC22A17, LIN28B, KSR2, RAP1GDS1, HMGCLL1, UGT8, SCRN1, CYP51A1-AS1, IFT80,
TMEM179, DDHD1, TSNAXIP1, NALF1, CPT1C, ZNF177, FAM216A, HAGLR, BEX1, PPEF1, PHYHIPL, FMNL2, PTPRD, SKP1, GPBP1, MAG, TTC3, TSPYL2, SPAG16, CNTNAP2, DYNC1I1, IGDCC3, TCEAL2, CRMP1, GPR37,
SYN3, PCYT1B, LINC01102, INPP5F, ERICH3, UPF3A, ELAVL2, ZFYVE16, PJA1, ATP6V0A1, PELP1, KIF1A, ZNF415, RPS6KL1, SCCPDH, DBF4B, SYT11, PACRG, LHFPL4, TTYH2, SUPT5H, DNAL1, KLHDC9, MOG, PDE6D,
TUB, C22orf46P, SUGP2, LZTFL1, KLHL32, FAM178B, GJC2, BTBD8, TMEM130, PNMA3, CNNM1, ZNF607, AP3B2, RAB28, TBC1D12, PSRC1, IGSF8, GDPD1, RTL5, OTUD6B-AS1, S100B, CADPS, ZDHHC14, TP53TG5, RPGRIP1L,
MELTF-AS1, ARAF, LINC01098, NUDT11, CELSR3, LRRC37A3, WASF1, RFX4, DNM3, TTBK1, SMIM18, FSD1L, MAP6D1, CEP15, TMEM229A, HDAC2-AS2, SSX2IP, LINC00882, EIF4G3, LMCD1-AS1, RPRD1A, CCDC92, MAP9, NUDT10, GFAP
